Organism: Homo sapiens
Source: Gene Ontology annotations
Aspect: biological process
Evidence codes: IEA electronic annotation; ISS sequence or structural similarity

Genes annotated directly (3):
- ERBB4 (erb-b2 receptor tyrosine kinase 4): involved in, ISS; IEA
- ID2 (inhibitor of DNA binding 2): involved in, ISS; IEA
- VEGFA (vascular endothelial growth factor A): involved in, ISS

Further genes annotated to more specific terms (1):
FOXB1

GO term: mammary gland alveolus development
The progression of the mammary gland alveolus over time, from its formation to its mature state. The mammary gland alveolus is a sac-like structure that is found in the mature gland.
Identifier: GO:0060749
Parent terms: is a animal gross anatomical part developmental process; part of mammary gland lobule development
Child terms with annotated genes: epithelial cell differentiation involved in mammary gland alveolus development (2)
